Organism: Homo sapiens
Source: Enrichr library CellMarker Augmented 2021
Set type: marker genes of a cell type
Resource: http://biocc.hrbmu.edu.cn/CellMarker/

Genes (38):
ACE, ACKR3, ALCAM, BCL2, CD200, CD24, CD47, CD6, CDH2, CSF3, CX3CR1, DLG4, EPOR, FOS, FUT4, IL11, L1CAM, MAP2, NCAM1, NECTIN2, NEFH, NEFM, NES, NGFR, NRP1,
PAX5, PRNP, PROM1, PRRT2, RBFOX3, SEMA4D, SIRPA, SIRPB1, SRC, SYP, THY1, TSPAN7, VCAM1

Gene list: Neuron:Undefined
